Organism: Homo sapiens
Source: ChEA3 tissue library, colon
Content: genes co-expressed with the factor in samples of this tissue

Co-expressed genes (300):
TCP10L IFNWP19 GS1-259H13.13 DUXAP8 AC000095.12 RP11-98J23.2 RP13-33H18.1 RP11-402G3.3 TEX21P ALX3 RP11-481A20.10 AC093724.2 SMURF2P1 C1QTNF3-AMACR NBEAP3 TBC1D26 RP11-96C23.11 ZNF322 TUBBP5 FGF11 BMS1P3 SCAMP1 RP11-1415C14.4 RP11-553K23.2 FAM91A3P
SPTLC1P1 CTD-2547E10.6 RP11-702H23.2 ZFP90 STRIP1 RP11-50E11.2 AL450992.6 RP11-307N16.6 FBP2 PTCHD3P1 RIOX1 PRIM2 AC010547.9 RP11-231C14.6 FAM187A NUPR2 RP11-346J10.2 AP002884.2 FAM90A2P ENPP7P1 BMS1P7 RP11-894J14.5 RPL13P6 RP11-453E17.3 SMIM10L2B
KCNIP2 GPR61 CFAP47 OR6E1P OR2C3 MIPEPP3 RP11-74M13.5 RP11-1280N14.3 HMGB1P35 RP11-106M3.2 RP4-614O4.11 ZFTA LINC03124 SERGEF RP11-392E22.5 CR848007.2 COQ10A KCNK4 RAB28P5 RP11-100G15.12 PFN1P3 AC005779.2 ENPP7P4 SPINK7 RFPL1
TTC36 AC213203.1 RP11-403I13.4 IFITM4P GJA9 RP11-343C2.9 PFN1P6 XX-FW81066F1.2 PRSS51 RP11-690I21.3 RP5-937E21.8 MRPL35P3 RP11-885B4.2 RP11-64D22.5 SLC6A21P RP3-465N24.5 RP11-214K3.25 RP11-508N22.9 FAM25BP TDH UOX RP1-172N19.1 GPR79P AF011889.5 LBX2
RP11-369J21.13 DEFB131A RP11-1221G12.2 ENPP7P7 AC018804.6 PPP1R2P1 AC243587.1 HMGN2P5 AP005242.1 RP11-382B18.5 AC004381.8 GIMD1 CTD-2207L17.1 DEFB109D RP13-210D15.9 DEFB109B RP11-84A14.6 PDZK1P1 PGBD4P3 CTD-2313N18.7 CTXN2 CTC-295J13.3 RP11-206L10.8 GRIFIN RP11-481L19.3
RP11-157L3.6 AC010642.2 DEFB109A RP11-403I13.9 KIF28P ENPP7P3 RP11-303G3.6 DASS-23B5.1 HMGN2P47 RP3-511B24.5 AC131097.4 PARP4P3 RP11-23J9.7 RP11-402G3.5 HMGN2P38 OR8T1P RP11-481L19.2 FAM182B RP11-330M2.4 CLDN34 AC009120.3 RP13-210D15.4 MOXD2P MED28P7 CPLX3
LINC00674 RP11-15B24.3 AC090958.5 AC130709.1 FAM25A RP11-262H14.11 FAM25G GLUD1P6 OR5BK1P CYP4A26P CSNK1A1P1 DGCR5 ZNF839P1 RP11-474N8.9 RP11-266K4.1 OR52H2P ZNF705A AC016582.2 OR2A1 TRGV1 RP11-141C7.5 CASP8AP2 AC025263.3 PFN1P4 FAM86HP
RP11-433C9.3 NUP210P3 RPSAP41 ANTXRLP1 HMGN2P35 SPDYE18 RP11-69H7.2 BMS1P4 BEND3P3 RP11-119D9.4 ERLEC1P1 CSPG4P10 SMIM10L2A OR5AH1P RAB40AL HSFY2 AC144568.4 RP11-55J15.2 AC007228.8 NBPF5P BP-2171C21.2 FAM238A C5orf67 CEACAM20 CCDC192
ST3GAL1P1 RP11-727A23.8 RP11-23J9.6 HCG22 OR52V1P RP11-403P17.5 TEX12 CDRT15 PPP1R2P2 AC007283.4 ENPP7P2 SERTM2 GABARAPL3 NFATC3 RP11-404P21.9 CSPG4P11 PPP2R2D PTP4A1P6 RP11-586K12.13 CCL27 RP11-458D21.5 CSPG4P13 MRPS6P2 ULK4P2 DCST1
RP11-113C12.4 RP11-12A20.11 ACOT6 SULT1A3 LA16C-60H5.7 RP11-343C2.7 PELI3 GOLGA8M RP11-340E6.1 DFFBP1 RP11-204M4.2 AC073135.8 CICP6 CTC-250P20.2 PFN1P10 NUS1P2 AC055876.1 FAM91A1 MGAM2 VPS11 ATE1OSP AC114737.3 BMS1P2 RP13-512J5.1 HNRNPA1P62
RPS21P4 TRIM26BP PFN1P8 HMGN2P27 RP11-551L14.8 AC073464.7 GS1-124K5.8 ETDB SIGLEC22P RP11-440I14.4 RP4-777O23.3 CCDC179 ADAM21 RP11-741G21.1 SNX18P26 RP11-574K11.31 RPL7P42 CTC-459F4.6 BPIFB9P RP5-875O13.6 KRT73 IMPA1P1 CCDC150P1 RP11-475I24.9 CDIPTOSP
ACKR5 RP11-632K20.2 GLUD1P2 GUSBP4 SERHL2 RP11-58C22.1 CH17-478G19.2 ABHD16A CLEC20A RP11-100G15.10 ZNF174 RP11-98L12.2 RP11-403F21.4 BP-21264C1.1 RP11-192I24.1 ABCB1 UBE2Q2P11 KRT89P TUBA3D ZCCHC18 CEP164P1 RP11-123K3.4 RP11-795F19.5 ACR MRPS31P4

Transcription factor: SKOR1 (SKI family transcriptional corepressor 1)
